Organism: Homo sapiens
Source: Enrichr library GO Biological Process 2026
Set type: genes annotated to a Gene Ontology biological process
Resource: http://www.geneontology.org/

Genes (9):
ASCL2, ESRRB, IGF2, PDGFB, PKD1, PKD2, TFEB, WNT7B, ZNF568

Gene list: Embryonic Placenta Development (GO:0001892)
